GO term: aspartyl-tRNA aminoacylation
Species: Mus musculus
Database: Gene Ontology annotations
Description: The process of coupling aspartate to aspartyl-tRNA, catalyzed by aspartyl-tRNA synthetase. The aspartyl-tRNA synthetase is a class-II synthetase. The activated amino acid is transferred to the 3'-OH group of an aspartic acid accetping tRNA.
Identifier: GO:0006422
Parent terms: is a tRNA aminoacylation for protein translation
Aspect: biological process
Evidence codes: IBA biological aspect of ancestor; IEA electronic annotation; ISO sequence orthology

Genes annotated directly (2):
- Dars1 (aspartyl-tRNA synthetase 1): involved in, IEA; ISO; IBA
- Dars2 (aspartyl-tRNA synthetase 2 (mitochondrial)): involved in, IBA
